MP_ABNORMAL_INTRAMEMBRANOUS_BONE_OSSIFICATION
Mus musculus, MSigDB 2026.2.Mm, Mammalian Phenotype Ontology

anomaly in the process of the formation of bone in which osteoblasts secrete a collage-proteoglycan matrix that binds calcium salts and becomes calcified; intramembranous ossification is the way flat bones are formed

Exact source: MP:0008273

Members (61):
Ahdc1, Alkbh1, Amer1, Apaf1, Arb2a, Asap1, Axin2, B3glct, Cdkn1c, Cpap, Csgalnact1, Dlx5, Dusp6, Ehmt1, Erf, Fgf18, Fgf9, Fgfr1, Fgfr2, Fgfr3, Fgfrl1, Flnb, Foxc1, Foxn3, Frem1,
Fuz, Gja1, Gli3, Hdac4, Hdac8, Hyal2, Ibsp, Ifitm5, Ihh, Kat6b, Kcnj2, Lrp6, Mettl5, Nipbl, Pdgfra, Pds5a, Pex2, Pkd1, Ptch1, Runx2, Runx3, Sik3, Six2, Sp3, Stag1,
Suco, Tbx22, Tent5a, Tgfbr1, Tgfbr3, Thra, Thrb, Tmem107, Tnni2, Twist1, Twsg1
